positive regulation of epithelial cell migration
Bos taurus, Gene Ontology annotations

Any process that activates or increases the frequency, rate or extent of epithelial cell migration.

Identifier: GO:0010634
Parent terms: is a regulation of epithelial cell migration; is a positive regulation of cell migration
Regulates: positively regulates epithelial cell migration
Child terms with annotated genes: positive regulation of keratinocyte migration (8)
Aspect: biological process
Evidence codes: IBA biological aspect of ancestor; IEA electronic annotation; ISS sequence or structural similarity

Genes annotated directly (2):
- PLCG1 (phospholipase C gamma 1): involved in, IEA; ISS; IBA
- PPM1F (protein phosphatase, Mg2+/Mn2+ dependent 1F): involved in, ISS; IEA

Genes annotated directly: involved in, IEA (15):
- BMPR2 (bone morphogenetic protein receptor type 2)
- DOCK5 (dedicator of cytokinesis 5)
- FGF10 (fibroblast growth factor 10)
- GLIPR2 (GLI pathogenesis related 2)
- HDAC6 (histone deacetylase 6)
- HIF1A (hypoxia inducible factor 1 subunit alpha)
- IFNG (interferon gamma)
- INSL3 (insulin like 3)
- PLCG2 (phospholipase C gamma 2)
- PRKCE (protein kinase C epsilon)
- RAB25 (RAB25, member RAS oncogene family)
- RREB1 (ras responsive element binding protein 1)
- RTN4 (reticulon 4)
- SOX9 (SRY-box transcription factor 9)
- SRC (SRC proto-oncogene, non-receptor tyrosine kinase)

Genes annotated directly: involved in, ISS (4):
- CTSH (cathepsin H)
- TGFB2 (transforming growth factor beta 2)
- VIL1 (villin 1)
- VIM (vimentin)

Further genes annotated to more specific terms (7):
FGF7, ARF6, EPB41L4B, HBEGF, MAPRE2, MTOR, MMP9
